Set: Top 500 up genes for SARS-CoV-2 infection Day 7 in ferret nasal turbinates from GSE160824
Species: Homo sapiens
Database: Enrichr library COVID-19 Related Gene Sets 2021
Study: GSE160824
Set type: gene sets from coronavirus studies: infection signatures, host interactors and screen hits
Resource: https://maayanlab.cloud/covid19/

Genes (429):
GZMK KLHL6 PSEN2 ABRACL TIMD4 SERPING1 ASRGL1 MOCS1 PAG1 PGD KLRD1 LCP1 NUCB1 CCDC88B TUSC2 RINL STAT2 GBA1 SCIMP MGAT1 S100A9 CRLF3 AIF1 ITGAM CD86
BIN2 THEMIS2 RASSF5 HCLS1 SLAMF6 ASPHD2 ZBTB32 VCAM1 OASL IL4I1 NDUFS8 COMMD9 IRF7 TAP1 MSR1 PPA1 CTSZ PILRA TRAF2 ICAM3 NUP62 TNFRSF9 STAT5A S1PR4 CFP
MAP2K3 BLNK WSB2 SH2D1B NOD2 SPN LGALS3BP SASH3 CLIC6 LBH LYN ACKR5 IRF9 NHP2 ERP29 PRDX5 FTL P4HB CLTA SLC11A1 XCR1 TNIP3 RGS14 MYH14 TRPM2
CCR5 STIP1 CCR7 SWSAP1 DYNLL2 MFSD12 CLEC1B JAK3 DCTPP1 CXCL9 LAPTM5 TRADD ELOF1 PSD4 PFKL APOL6 SEPHS2 SEC61A1 CCND3 ALDH4A1 EDEM2 ARHGAP25 RAN FAM167A NFKBIE
CCR3 P2RY8 AP3D1 GMFG SLC25A19 C1QBP IKZF1 MBOAT7 NCF2 OSBPL2 NPEPL1 LST1 ARHGAP30 SSR1 GNA15 EPSTI1 LIPG UBE2L6 TNFSF13B SEMA4A AK2 HNRNPA0 TSPAN17 RILPL2 BATF
PCNA DHX58 IL2RB ACSS1 MAP4K1 NLRC3 SNX20 KEAP1 PPP1R9B TRIM22 SNAP29 NRROS NCF4 CCT5 ARSB SLC13A5 C1QC SLC35H1 POU2F3 HK1 P2RY1 MANEAL CLEC5A MANF SDF2L1
RHOH EVI2A FCRLA IL2RA ITGB7 PRADC1 CCDC137 PIM1 CNP PTPRJ EHD1 NCF1 STK10 RNF19B SLA FAS IL18BP AKR1E2 BCL2L14 ORAI3 PHC2 CD27 GRIPAP1 TMC6 KNDC1
RGS18 EPN3 BAK1 ICAM1 PTK2B DUSP2 MUL1 NCKAP1L CD48 CHCHD2 CXCL11 IFI6 HNRNPAB CD3D TBX21 PRKCSH MARCKSL1 IL18RAP SELL RAB8A RANGAP1 RMI2 SLC2A6 MYO1F IL18
CAPN1 ARPC4 TIMELESS CSF2RA ARL5C SMPDL3A CYTH1 BPI ADGRE1 CHI3L1 ACTG1 ITGA4 FAM78A RNF213 SKAP2 TAPBP ZNF593 CYTH4 TICAM2 PDIA6 LIMD2 SCAMP2 PTPRC ATP6V1F TAGAP
IL17RA STX11 PDCD1LG2 MSN CX3CR1 SHMT1 LRRC25 MOAP1 MID1IP1 PMM2 S100A12 TNFRSF14 CXCL10 MAPKAPK3 HDLBP TREML2 PARP12 ATP6V0B CCT3 SELPLG CCR1 WAS LY6E FGR MDH2
YWHAG CMKLR1 HELZ2 MOB3C SUSD3 FERMT3 TYROBP DDX39A LMNB1 GTF2F1 UBE2S GPR84 TFEC TPM3 SURF4 SYMPK SDHAF2 IL21R UBA7 ITGB2 DRAM1 CD53 HCK SIGLEC1 TKT
HAUS8 ZBED4 CISH BATF2 BATF3 LPCAT1 CFD TNFRSF1B M6PR NUP50 LYZ CCDC40 TALDO1 CEBPA CD72 GRB2 METRNL CARD9 SCNN1A ACSS2 CD226 ARPC2 NLRC5 CNNM4 CD38
IDH2 PRF1 CD82 LTB4R PLIN3 EMILIN1 DPP3 CALR MRPL34 SPI1 CRELD2 UBD SLC16A3 CTSG RBM10 PFKP SH3BP1 PARP15 UBE2G2 UHRF1 CD5L TOR3A CDC42SE1 RUMY1 MOB3A
CHST13 SHC1 PLEK B9D2 MTPN STAT1 TRIM25 AOAH ENO1 ST3GAL2 SLBP HSPA5 SECTM1 KLHL25 PSMB9 TIFAB RPS6KA1 HSP90B1 PRKCB PTPRO LAMTOR2 ISG20 TIMM13 WNT7B SLAMF9
CXCL6 TTC7A CAPZA1 GRAMD4 IL2RG ADPRH DOK2 TMEM150B LYPLA2 MAD2L2 LGALS9 SBNO2 CEP55 NEURL3 BST1 CD244 DUSP5 PML VAV1 PHB1 LY86 IGSF6 RAB32 PSTPIP2 EMILIN2
TBC1D10C IRF8 PGM1 FLVCR2 EFHD2 ADORA2A SH2D1A ARPC1B CDC34 TCN1 MAPKAPK2 COTL1 SPCS3 TXNDC11 SERPINB1 DPEP1 EVI2B DCPS ARHGAP15 MATK MYDGF SAE1 CNN2 NUDC TMBIM6
TAP2 C1QA SDHC SYNGR2 PREX1 GPX1 HK2 SAMSN1 CSF2RB PFDN2 CD81 ATP13A2 CKAP4 RAB5C PI4K2A DOCK2 PTPN6 PDCD1 CD74 PDIA4 PGPEP1 CORO1A ARPC5 ALYREF MX2
MPEG1 RNASEK ZGPAT GPR35
